21205295-TableS5
Homo sapiens, Harmonizome dataset GeneSigDB Published Gene Signatures

Study: PMID:21205295
Link: http://genesigdb.org/genesigdb/signaturedetail.jsp?signatureId=21205295-TableS5
Set type: PubMedID
Association: gene-PubMedID associations by PubMedID of publication reporting gene signature
Measurement: association by data aggregation

Genes (143):
CDC7 SPAG6 BEX3 CENPE CX3CL1 RFC5 SMC2 HMGB3 SLC38A1 DNAH9 TGFBR2 BUB1B GSTA3 SCG5 CRMP1 SERPINA1 ALDH1A1 UNG TPX2 EPHX1 CMAHP PRSS23 BUB1 SEMA5A ACOT7
DBF4 NSD2 PCP4 NCAM1 SORL1 NIBAN1 PTGER4 ASNS HLF KIF11 HOXB6 SCNN1B CBR3 CKS2 EPB41L4B STXBP1 CENPF AURKA RACGAP1 TEKT2 CDC20 TUBG1 PCSK1 POLA1 NEK2
INSM1 GNA14 NME1 TRIM16 CDC25B GRP PBK PER2 FMO3 MCM2 ADH7 CRYM CFH RAN RGS16 SLBP RAD21 LYN LMNB1 NOVA1 MEST TPPP3 SERPINF1 PRIM1 TGM2
GMNN HOXB5 DMD CDKN3 EPAS1 TOPBP1 GINS2 CBFB UBE2C RAB36 CHGB KIF5C HOXB7 KPNA2 PROS1 ID4 DPT MYO5C MARCKSL1 FEN1 EEF1E1 CENPA CYP2J2 CDKN2A CDK5R1
PCSK5 MAK USP1 GCH1 WASF1 TNFSF10 RBBP8 TYMS NUSAP1 RSPH14 PAFAH1B3 MSH6 ERBB2 TIMELESS SPAG5 PROM1 CSTA MAOB H1-10 MCM6 DDC RTN1 MTHFD2 SYT1 DEK
ZWINT CBFA2T2 ASCL1 TENT4A SLC7A5 TGFBR3 SMC4 CCNA2 TUBB SLC2A10 TCF21 MSH2 BIRC5 FAM107A LEPR PSIP1 CYP2B6 KIF4A
